plasma membrane bounded cell projection
Rattus norvegicus, Gene Ontology annotations

A prolongation or process extending from a cell and that is bounded by plasma membrane, e.g. a cilium, lamellipodium, or axon.

Identifier: GO:0120025
Parent terms: is a cell projection
Child terms with annotated genes: ruffle (184); uropod (15); cilium (887); lamellipodium (221); pseudopodium (15); cell projection membrane (399); bleb (7); plasma membrane bounded cell projection cytoplasm (4); muscle cell projection (3); neuron projection (1618); microspike (4); macropinocytic cup (1); glial cell projection (45); podocyte foot (4); actin-based cell projection (310)
Aspect: cellular component
Further genes annotated only to more specific terms: 2634
Evidence codes: IDA direct assay; IEA electronic annotation; ISO sequence orthology

Genes annotated directly (4):
- Tns1 (tensin 1): located in, IDA PMID:15100245
- Atp2a2 (ATPase sarcoplasmic/endoplasmic reticulum Ca2+ transporting 2): located in, IDA PMID:28486663
- Pdpk1 (3-phosphoinositide dependent protein kinase-1): located in, ISO
- Plcg1 (phospholipase C, gamma 1): located in, ISO

Genes annotated directly: located in, IEA (33):
- Hcn1 (hyperpolarization-activated cyclic nucleotide-gated potassium channel 1)
- Dync1h1 (dynein cytoplasmic 1 heavy chain 1)
- Shank3 (SH3 and multiple ankyrin repeat domains 3)
- Apc2 (APC regulator of WNT signaling pathway 2)
- Pdzd7 (PDZ domain containing 7)
- Ush1g (USH1 protein network component sans)
- Hcn2 (hyperpolarization activated cyclic nucleotide gated potassium and sodium channel 2)
- Drd1 (dopamine receptor D1)
- Myo1c (myosin 1C)
- Anks4b (ankyrin repeat and sterile alpha motif domain containing 4B)
- Nradd (neurotrophin receptor associated death domain)
- Iqgap1 (IQ motif containing GTPase activating protein 1)
- Drd5 (dopamine receptor D5)
- Cnga1 (cyclic nucleotide gated channel subunit alpha 1)
- Plxnd1 (plexin D1)
- Cnga2 (cyclic nucleotide gated channel subunit alpha 2)
- Kif9 (kinesin family member 9)
- Inpp5e (inositol polyphosphate-5-phosphatase E)
- Myo1a (myosin IA)
- Hcn4 (hyperpolarization activated cyclic nucleotide-gated potassium channel 4)
- Dmd (dystrophin)
- Utrn (utrophin)
- Eps8l2 (EPS8 signaling adaptor L2)
- Iqgap2 (IQ motif containing GTPase activating protein 2)
- Hdac6 (histone deacetylase 6)
- Myo7a (myosin VIIA)
- Ift46 (intraflagellar transport 46)
- Vamp7 (vesicle-associated membrane protein 7)
- Spef1 (sperm flagellar and cilia associated 1)
- Iqgap3 (IQ motif containing GTPase activating protein 3)
- Shank2 (SH3 and multiple ankyrin repeat domains 2)
- Stx3 (syntaxin 3)
- Cnga3 (cyclic nucleotide gated channel subunit alpha 3)
